# PD179873

Organism: Homo sapiens
Source: Probes & Drugs

Targets (16):
- GABRE (gamma-aminobutyric acid type A receptor subunit epsilon): biochemical pActivity 5.58
- GABRD (gamma-aminobutyric acid type A receptor subunit delta): biochemical pActivity 5.58
- GABRB2 (gamma-aminobutyric acid type A receptor subunit beta2): biochemical pActivity 5.58
- GABRA1 (gamma-aminobutyric acid type A receptor subunit alpha1): biochemical pActivity 5.58
- GABRA3 (gamma-aminobutyric acid type A receptor subunit alpha3): biochemical pActivity 5.58
- GABRQ (gamma-aminobutyric acid type A receptor subunit theta): biochemical pActivity 5.58
- GABRG1 (gamma-aminobutyric acid type A receptor subunit gamma1): biochemical pActivity 5.58
- GABRA4 (gamma-aminobutyric acid type A receptor subunit alpha4): biochemical pActivity 5.58
- GABRG2 (gamma-aminobutyric acid type A receptor subunit gamma2): biochemical pActivity 5.58
- GABRB3 (gamma-aminobutyric acid type A receptor subunit beta3): biochemical pActivity 5.58
- GABRB1 (gamma-aminobutyric acid type A receptor subunit beta1): biochemical pActivity 5.58
- GABRA6 (gamma-aminobutyric acid type A receptor subunit alpha6): biochemical pActivity 5.58
- GABRA2 (gamma-aminobutyric acid type A receptor subunit alpha2): biochemical pActivity 5.58
- GABRG3 (gamma-aminobutyric acid type A receptor subunit gamma3): biochemical pActivity 5.58
- GABRA5 (gamma-aminobutyric acid type A receptor subunit alpha5): biochemical pActivity 5.58
- GABRP (gamma-aminobutyric acid type A receptor subunit pi): biochemical pActivity 5.58
